forebrain dorsal/ventral pattern formation
Homo sapiens, Harmonizome dataset GO Biological Process Annotations

The formation of specific regional progenitor domains along the dorsal-ventral axis in the developing forebrain. (Gene Ontology, GO_0021798)

Link: http://amigo.geneontology.org/amigo/term/GO:0021798
Set type: biological process
Association: gene-biological process associations from curated gene annotations
Measurement: association by literature curation

Genes (7):
GSX2 FGF8 GLI3 SIX3 PAX6 TTC21B NKX2-1
